Gene list: negative regulation of protein secretion (GO:0050709)
Species: Drosophila melanogaster
Database: FlyEnrichr library GO Biological Process GeneRIF
Set type: genes linked to the term through PubMed papers that mention both

Genes (13):
Cbl, CecA1, CenG1A, Dad, dpp, Frq1, Frq2, fz, rho, scw, Tis11, Ubx, yki
